MBD2 (methyl-CpG binding domain protein 2)
Homo sapiens, ChEA3 tissue library, muscle

Content: genes co-expressed with the factor in samples of this tissue

Co-expressed genes (300):
STX18, RALBP1, TANK, KCTD9, NSMAF, RRAS2, SLFN5, UAP1, TBK1, CMPK1, TICAM2, FAS, TAOK3, MAX, IFI16, MBD4, DPP4, CREBL2, CASP4, ELL2, ABHD5, ZNF229, PSMB8, ARHGAP18, CARD6,
PHF11, RP11-686D22.3, SQOR, SHFL, GPR176, CLMP, SLC43A3, FAP, MAT2B, HIF1A, CD68, MTDH, SLC35G2, B2M, TGFBR2, SLC25A43, RAB8B, LGALS3, PIGCP1, FYRD1, RASA2, STEAP1, IL1R1, STK17A, ACSL4,
TRIM34, PID1, VCF1, OSMR, CTSO, GLTP, ZMPSTE24, BTN3A3, SERPINB8, ATL3, DPYD, SLC15A3, KRCC1, PARP3, RABGEF1, BECN1, VEGFC, GCLM, PTX3, TRADD, PDCD1LG2, TREX1, GOLGA5, PIGV, LPAR1,
CD44, SPART, NDEL1, AFTPH, INSYN2B, AC108463.2, GCNT1, RMC1, JADE2, HRH1, AHR, ERCC5, BICC1, DAB2, ADAM9, SLFN11, GLIPR1, JAK1, FAM111A, DDR2, EVC2, HERPUD2, SAR1A, HEXB, RP11-717K11.2,
FGF2, RP11-72M10.4, CNRIP1, IL10RB, APH1B, SP100, SERINC3, PRKAA1, ARSJ, HLA-E, BAG2, ADGRL4, TAP2, LIMA1, AC018892.3, TIPE3, FAM169BP, SLC44A1, MME, VAMP4, IFNAR1, SWAP70, SMURF2, SRGN, ANO10,
IL36R, CA12, JRKL, ACO1, IQGAP1, IL15RA, TMEM171, TPM4, ATP6V1B2, DHX58, VPS26A, AZI2, NUB1, TRAM1, TWF1, AOX1, IFNWP19, ETV7, CTD-2124B8.2, GNRH1, KLHL5, ANKRD13A, TUT7, APPL2, RNF6,
HTATIP2, TMCO4, PARP4, RAB22A, UBE2D3P3, EXOC1, LACC1, SGPP1, HSD11B1, RCN3, ARF6, GBP3, ITGB1, CCDC47, CCDC89, TXNRD1, CTSL, TMBIM1, ERLEC1, ETAA1, ZFP91, UGCG, CFH, NT5E, VAMP3,
PTGFR, PXK, LTBR, RRP36, SLC66A3, SGMS2, CCBE1, CD59, MSANTD3, DRAM1, STXBP5, ARFIP1, ZBTB24, LLNLR-285B5.1, EPS8, C6orf62, CALHM5, DSTNP1, DORIP1, NAP1L5, FAM114A2, WTAP, ALKBH3, VOPP1, EMP3,
NQO1, SYF2, PLSCR4, FAM114A1, ANXA1, TIGD6, SLC31A2, CBR3, CASP7, GLYATL2, C1RL, NTAN1, RUFY1, SMIM10, MOSMO, RALB, RP11-134F2.8, ANXA5, TMEM59, STAMBPL1, GBE1, ANXA2P2, RP11-65B7.2, TMSB10, CYP2U1,
CALU, RECQL, REXO2, TRIM21, ERAP2, RP11-397J20.1, GALNT4, FST, GALNT5, RP11-163O19.8, SNX6, AC090094.1, APOL2, ARHGEF28, SLC39A6, DYRK3, TCP11L1, WASHC4, SIL1, BIVM-ERCC5, CHMP2B, VPS4B, TDRD7, RAB23, IRAK4,
GNPNAT1, INPP1, EMP1, SLC38A2, FRMD6, HLA-A, NCK1, IRF9, MT1E, PDGFC, TMEM165, SLC35B3, DSEL, ASPH, TMOD3, ERGIC1, SCARB2, STAT2, SEC22B, SMIM29, TMEM9B, GTF2E2, RP4-733B9.1, C1GALT1C1, NCEH1,
UHMK1, RBM45, LACTB, ASL, NMT2, BBS7, SHOC2, RP3-468K18.6, UBLCP1, FRMPD4, KITLG, STX2, CDK2AP1, SLC41A2, TMX3, CRIM1, ELF1, MICB, ZBTB2, ADSS2, PANK2, RFX8, FOXL1, POLR3G, KYAT3
